# Iron deficiency anemias

Organism: Homo sapiens
Source: Enrichr library PheWeb 2019
Set type: genes mapped to variants associated with a trait
Resource: http://pheweb.sph.umich.edu/

Genes (25):
APOOL, C1orf87, CCN2, CDK17, CELF4, CFAP54, COMP, CTNNA2, DCAKD, DIAPH2, HDX, HSPA4, HTR2C, IER3, MAGEC2, MYL1, NHSL1, NTRK3, RP11-62N21.1, SLC35F3, SLIT3, STK32B, WSCD2, ZFHX4, ZNF33B
